# mRNA_MYCN_19796622

Organism: Homo sapiens
Source: Harmonizome dataset ESCAPE Omics Signatures of Genes and Proteins for Stem Cells
Set type: PubMedID
Association: gene-PubMedID associations by PubMedID of publication reporting gene signature
Measurement: association by data aggregation

Positive association (434):
ABCG1, ABHD13, ACYP2, ADAD2, ADAM11, ADAMTS1, ADAMTS18, ADAMTS19, ADGRG2, AFP, AKAP6, ALOX15B, AMMECR1, APBA1, AQP9, ARMC2, ARSB, ART4, ASB16, ASCL2, BBOF1, BCL2L2, BDKRB2, BHLHE40, BMP6,
BMP8B, BMPR1B, BNC1, BOC, BOLL, C11orf16, C11orf52, C12orf60, C16orf86, C2CD4A, C3orf52, C3orf80, C6orf118, C6orf141, CA12, CABLES1, CABP1, CACNB2, CACNG6, CALHM6, CALML3, CALN1, CARTPT, CASP7, CCDC125,
CCN5, CCNE2, CD37, CDH15, CDK15, CDKL4, CDX1, CFAP144P1, CFAP77, CFAP91, CIART, CIDEC, CIMAP3, CLCA4, CLEC10A, CLSTN2, CPEB1, CPNE8, CREBRF, CRYGB, CRYGN, CTSC, CTSK, CTTNBP2, CXCL11,
CXCL5, CYP1B1, CYP2R1, DAZL, DCHS1, DCUN1D4, DDAH1, DERL3, DHRS2, DLEU7, DLX2, DLX4, DMRTA1, DNAJB9, DNAJC6, DNAL1, DNASE1, DOCK4, DPY19L1, DSTYK, DUSP14, DUSP2, DYDC2, ECPAS, EFCAB7,
EFNA3, ELAPOR2, ELAVL2, ELOVL3, ENTPD1, EP300, EPHX3, ERMAP, ESRRG, ESX1, ETV2, EVA1A, FABP5, FAM110C, FAM169BP, FAM50B, FANCF, FFAR2, FIGLA, FKBP11, FKBP6, FOXA2, FOXJ3, FRK, FRMD3,
FRRS1L, FUT2BP, FUT9, FYTTD1, GABRR1, GAL3ST1, GALNT16, GALNTL5, GATA6, GGT5, GJB1, GJD2, GLYCTK, GPR137C, GPR142, GPR20, GPR21, GPRIN2, GPX6, GRHL1, HAS3, HBE1, HBQ1, HDIP1, HDX,
HEATR3, HECTD2, HECW1, HERC5, HESX1, HIGD1C, HLF, HORMAD1, HOXB5, HOXC10, HOXD1, HSBP1L1, HSF5, HTR3A, HTR5BP, ICAM2, IDO1, IGSF11, IL24, IL36R, INKA1, INSIG1, IQCF5, ITGB3BP, JHY,
JMY, KBTBD13, KCNIP2, KCNQ2, KCNS1, KCTD8, KIF6, KL, KLHL10, KLHL35, KPNA7, KRT16, KRT28, KRTDAP, LAMA2, LANCL3, LCP2, LEF1, LEFTY1, LEFTY2, LEMD1, LFNG, LGALS12, LGALSL, LIAT1,
LIM2, LOC100130301, LOC102723903, LONRF1, LRFN2, LRP3, LRRC63, LRRTM2, LYPD1, MACC1, MAML3, MAP3K21, MBNL1, MBNL3, MCMDC2, MEI1, MEIG1, MESP1, MFRP, MFSD2A, MINAR1, MIPOL1, MKX, MLC1, MLLT11,
MNX1, MOBP, MOS, MOSPD1, MOV10L1, MPZL2, MPZL3, MT4, MTFP1, MYBPC1, MYOM2, MYSM1, NAAA, NAIP, NDP, NDUFA3, NEFH, NEFM, NETO2, NEURL3, NFE2L3, NHERF4, NKX2-4, NKX3-1, NLRP14,
NLRP6, NNMT, NOL8, NPPB, NPY4R, NR1D1, NR1D2, NTRK2, NXF2, NXPE4, NYX, OBI1, OPN3, OR2AG2, OR56B1, OSBPL8, PAPOLB, PAQR5, PAQR9, PAX3, PCK1, PDGFC, PER2, PHLPP1, PIGW,
PIRT, PIWIL2, PKD2L1, PLA2G12B, PLA2G5, PLAAT1, PLAC1, PLAC8, PLBD1, PLCE1, PLET1, POC1B, POU3F2, POU4F3, PPP1R3D, PRDM13, PRDM16, PROK2, PROM1, PRR19, PRRG1, PRSS47P, PSTPIP2, PTCRA, PTGER2,
PTPRE, RAB20, RAB33A, RAPGEF4, RASGRF2, RBM46, REC114, REL, RGS20, RIC3, RIMS1, RNF180, RNF182, RNF212, RNF223, RNF43, RPS6KL1, RUFY2, RUNDC3B, RUNX1, SAA2, SACK1B, SACM1L, SAMD4A, SCAND3,
SCG5, SERPINB10, SGMS2, SGO2, SH3PXD2A, SLC16A1, SLC25A31, SLC25A32, SLC25A53, SLC35D4, SLC44A1, SLC45A2, SLC51A, SLC5A8, SLC6A15, SLC6A16, SLC7A6, SLCO4C1, SLF1, SLFN13, SMCR8, SMYD1, SOCS4, SORBS2, SOX18,
SOX30, SPATA22, SPMIP4, SPRN, SPRR4, STAG3, STK10, STON1, STRA8, SULT1A1, SUSD1, SYCE1, SYCE2, SYCP1, SYCP2, SYCP3, SYNDIG1, SYNPR, SYT14, SYT4, SYTL3, SYTL4, TACSTD2, TAF7L, TAFA4,
TASOR, TBC1D4, TBCEL, TCAM1P, TCF23, TCL1A, TEF, TERB1, TEX15, TFPI2, TGFB2, TGFBR2, THOC5, TINAGL1, TKTL2, TLX3, TM4SF5, TMC3, TMED5, TMEM132D, TMEM252, TMPRSS7, TNFAIP6, TNNI3K, TNS4,
TRIL, TRIM61, TRIM67, TRIM72, TRPC3, TSHB, TSPAN5, TSPAN8, TWIST2, TXNDC17, UBA2, UBE2B, UBE2QL1, UBTFL1, UNG, UPK3BL1, USP2, USP43, UTS2, VCPKMT, WNT16, WNT3A, WNT7B, XIST, ZBTB33,
ZDHHC14, ZFPM2, ZFX, ZNF3, ZNF334, ZNF518A, ZNF583, ZNF786, ZYG11A

Negative association (311):
HBZ, FAH, GNG4, CD44, BARX2, FERD3L, ZAN, DEFA6, IL36B, RARB, ERV3-1, OR6B1, CMKLR1, PRSS37, PTN, WNT5A, GIMAP7, MYL9, MTNR1B, ITPR2, EMP1, S100G, HOXB8, REG3A, RPSA,
TMEM171, CD22, DNAH8, TNMD, MBD6, SLC9A2, POU6F2, SLC25A18, DAAM2, KIAA0513, GVINP1, OR6N2, SNPH, NOXA1, TRIM3, SYT10, KIFC1, MYO15A, CXCL12, EVX2, PCDHB12, TRIM15, CDK5R2, GFRA3, SEMA3A,
HTR1F, ADAMTS5, ANKRD22, GPR161, RFPL4B, STARD6, HSPG2, OLIG3, TRIM68, HOXD11, GUCY2C, PARD3, CLDN20, IKZF2, ALX1, STXBP5L, HOXC9, LY6H, VLDLR, ALPK3, PRM3, PKHD1, UBAP1L, PPARA, DEFA4,
INSL5, NFATC4, CPLX4, XAF1, AIRN, ATP13A4, OR8G1, DEFA3, PTPN5, DTD1, EVX1, KIF28P, SLC10A1, EIF4G3, CCL19, NR1H2, RIMBP2, NPVF, ERMN, TRPM3, OR10A5, PCDHAC1, CBLIF, EBF1, OR4D11,
RNF148, HOXC12, PDZRN4, KRTAP3-2, CILP, CLCA3P, TBC1D21, CYP26A1, MMP16, SLC6A5, GDPD5, ABCA6, SCN1B, DUOX2, CHRM1, CDC42BPA, IGFBP1, DNAH17, SLC6A17, HTR1D, SYT6, LGR6, CFAP410, SMR3A, ALDH8A1,
PRM2, OPRK1, SLC28A1, SHD, AKAIN1, BMAL1, SCN2A, LRRC18, UGT2B10, KIF26A, OR6B3, SERPINA11, PLA2R1, ERCC4, TIPE1, FBP1, VWA5B1, CA9, SALL3, CPA5, GALNT5, TPT1P1, PNLIPRP2, GYS2, GABRP,
OR2G6, S100B, TUBAL3, PNMA5, PRR9, DNAH6, CEACAM5, TMEM92, SLC14A2, TAT, NTN1, ZNF784, STAT5A, SLITRK3, FLNA, AIRE, TINF2, ZP2, GDNF, CACNA1S, GRB14, OR1N1, OR1N2, ALOX12B, ARSI,
LCN10, PDHA2, ANKK1, SERPING1, GABRR3, ADAM23, CCL17, CRYGC, SLC2A4, RAPGEF3, MC2R, CIMAP1A, SP2, OTOR, G6PC1, WDR64, OR1I1, HOXB1, LSMEM1, MAGEE2, UGT1A5, RCOR3, MS4A18, ACTA1, SLC6A12,
TEX13B, ADAMTS16, SLC38A3, ANG, FGA, ANGPTL3, IGHV1-69, ZHX1, GATA3, PCDHA6, LHX6, NCKAP1, TMEM178B, RGS5, STPG3, OR52N1, NTNG1, PCDHB11, HAPLN1, RYR3, PBX1, CBLN4, TCP10L3, C1QA, PAPSS2,
KCNC2, NKX6-3, CNTN5, OXT, LOC728763, CPS1, CST11, SOSTDC1, C1QL4, ADGRG6, TRIM55, SLC22A16, CLDN3, NRG2, KIF27, PRAP1, TAAR2, GRIN2D, SGCA, H2BC15, MROH2B, CASP4, H2AZ2, KCNMB2, CCR6,
PISRT1, MBD5, POU3F3, TNC, TWNK, MFAP2, PCDH15, ME3, OR13D1, CCL7, MYOC, HOXA2, FLG, DNAJB8, FAM3D, SPTB, COXFA4L2, TMEM273, EPHB6, FRMD4A, DEFA1, P2RX2, CDKN1C, SLC34A2, TNFRSF8,
HSD17B2, ITGB2, GPR6, RAB37, CYLC2, CREB3L3, DLX6, NXPH1, TCF21, SYN3, LRG1, RANBP3L, RNASE13, RNF186, GBP5, ITGA7, ALAS2, MYOCD, SCML4, NRXN3, GAS2L2, RTF1, H2BC17, PAX2, CLDN15,
CLDN23, SCAF1, XCR1, STYXL1, AMELX, CNTN1, ATP2A3, PAX7, RTP3, SULT1B1, ZC3H12A

Study: PMID:19796622
